Organism: Homo sapiens
Source: Harmonizome dataset GO Biological Process Annotations 2015
Set type: biological process

Genes (4):
- NEXMIF (neurite extension and migration factor)
- REV1 (REV1 DNA directed polymerase)
- POLE2 (DNA polymerase epsilon 2, accessory subunit)
- REV3L (REV3 like, DNA directed polymerase zeta catalytic subunit)

Gene list: error-prone translesion synthesis
The conversion of DNA-damage induced single-stranded gaps into large molecular weight DNA after replication by using a specialized DNA polymerase or replication complex to insert a defined nucleotide across the lesion. This process does not remove the replication-blocking lesions and causes an increase in the endogenous mutation level. For example, in E. coli, a low fidelity DNA polymerase, pol V, copies lesions that block replication fork progress. This produces mutations specifically targeted to DNA template damage sites, but it can also produce mutations at undamaged sites. (Gene Ontology, GO_0042276)
Link: http://amigo.geneontology.org/amigo/term/GO:0042276
